Organism: Rattus norvegicus
Source: Rat Genome Database disease ontology annotations
Evidence codes: ISO sequence orthology

Genes annotated directly (2):
- Smg6 (SMG6 nonsense mediated mRNA decay factor): ISO from ClinVar PMID:25741868
- Arx (aristaless related homeobox): ISO from CTD; ISO from OMIM; ISO from ClinVar PMID:14722918

Disease: corpus callosum agenesis-abnormal genitalia syndrome
A syndrome characterized by agenesis of the corpus callosum, severe intellectual disability, seizures, and spasticity with males showing a severe phenotype and females showing a mild or non-affected phenotype that has material basis in mutation in ARX on chromosome Xp21.3.
Identifier: DOID:0112151
Synonyms: ACC-abnormal genitalia syndrome; ACC with abnormal genitalia; agenesis of corpus callosum with abnormal genitalia; corpus callosum agenesis with abnormal genitalia; microcephaly-corpus callosum agenesis-abnormal genitalia syndrome; Proud-Levine-Carpenter syndrome
Parent terms: is a X-linked monogenic disease; is a intellectual disability; is a syndrome; is a Urogenital Abnormalities; is a Agenesis of Corpus Callosum
